Organism: Danio rerio
Source: Alliance of Genome Resources disease annotations
Evidence codes: IEA electronic annotation

Associated genes (1):
- fgf9 (fibroblast growth factor 9): implicated via orthology, IEA based on FGF9 (Hsa)

Disease: multiple synostoses syndrome 3
A multiple synostoses syndrome that is characterized by multiple joint fusions, usually commencing in the hands, conductive deafness, and characteristic facial features, including a broad, tubular-shaped nose and a thin upper vermilion and that has material basis in heterozygous mutation in the FGF9 gene on chromosome 13q12.
Identifier: DOID:0081319
Synonyms: FGF9-RELATED CONDITION; SYNS3
Parent terms: is a multiple synostoses syndrome
